Organism: Homo sapiens
Source: Harmonizome dataset TISSUES Text-mining Tissue Protein Expression Evidence Scores
Set type: tissue
Association: protein-tissue associations from automated text-mining of biomedical literature
Measurement: association by text-mining

Genes (23):
CLNS1A, TYRO3, SIRT1, CDH3, RET, IRS1, CALB2, AKT1, PARP1, IL3, MTOR, DPYD, EGFR, CSF2, TFPI, FGFR2, FGFR1, TNC, IGFBP3, ABCB1, PLG, F3, BAX

Set: pleural mesothelioma cell
A cell from a tumor derived from pleural mesothelial tissue. (BRENDA Tissue and Enzyme Source Ontology, BTO_0005119)
